Gene list: 2-chloro-5-nitrobenzanilide
Species: Homo sapiens
Database: Harmonizome dataset CTD Gene-Chemical Interactions
Description: A benzamide that has formula C13H9ClN2O3. (Chemical Entities of Biological Interest Ontology, CHEBI_79993)
Link: http://ctdbase.org/detail.go?type=chem&acc=C457499
Set type: chemical
Association: gene-chemical associations by manual literature curation
Measurement: association by literature curation

Genes (64):
- ABCA1 (ATP binding cassette subfamily A member 1)
- ACTA2 (actin alpha 2, smooth muscle)
- ADIPOQ (adiponectin, C1Q and collagen domain containing)
- AGER (advanced glycosylation end-product specific receptor)
- AGT (angiotensinogen)
- AKT1 (AKT serine/threonine kinase 1)
- APOA1 (apolipoprotein A1)
- ARG1 (arginase 1)
- BAX (BCL2 associated X, apoptosis regulator)
- BCL2 (BCL2 apoptosis regulator)
- BSG (basigin (Ok blood group))
- CASP3 (caspase 3)
- CCL2 (C-C motif chemokine ligand 2)
- CCR2 (C-C motif chemokine receptor 2)
- CD1A (CD1a molecule)
- CD36 (CD36 molecule (CD36 blood group))
- CD80 (CD80 molecule)
- CD86 (CD86 molecule)
- CDKN1A (cyclin dependent kinase inhibitor 1A)
- CEBPA (CCAAT enhancer binding protein alpha)
- CYCS (cytochrome c, somatic)
- CYP1A1 (cytochrome P450 family 1 subfamily A member 1)
- CYP27A1 (cytochrome P450 family 27 subfamily A member 1)
- EGR1 (early growth response 1)
- FABP1 (fatty acid binding protein 1)
- FABP4 (fatty acid binding protein 4)
- FN1 (fibronectin 1)
- FSHB (follicle stimulating hormone subunit beta)
- GCK (glucokinase)
- GDF15 (growth differentiation factor 15)
- GJA1 (gap junction protein alpha 1)
- HMOX1 (heme oxygenase 1)
- IL10 (interleukin 10)
- IL12A (interleukin 12A)
- IL12B (interleukin 12B)
- IL1B (interleukin 1 beta)
- IL4 (interleukin 4)
- IL6 (interleukin 6)
- INS (insulin)
- MMP2 (matrix metallopeptidase 2)
- MMP9 (matrix metallopeptidase 9)
- MPO (myeloperoxidase)
- NAMPT (nicotinamide phosphoribosyltransferase)
- NEUROD1 (neuronal differentiation 1)
- NFE2L2 (NFE2 like bZIP transcription factor 2)
- NOS2 (nitric oxide synthase 2)
- NOS3 (nitric oxide synthase 3)
- PLIN2 (perilipin 2)
- PPARA (peroxisome proliferator activated receptor alpha)
- PPARG (peroxisome proliferator activated receptor gamma)
- PTEN (phosphatase and tensin homolog)
- PTGS2 (prostaglandin-endoperoxide synthase 2)
- RELA (RELA proto-oncogene, NF-kB subunit)
- RETN (resistin)
- SERPINE1 (serpin family E member 1)
- SLC2A2 (solute carrier family 2 member 2)
- SLC2A4 (solute carrier family 2 member 4)
- SOD2 (superoxide dismutase 2)
- SREBF1 (sterol regulatory element binding transcription factor 1)
- TGFBR1 (transforming growth factor beta receptor 1)
- TJP1 (tight junction protein 1)
- TNF (tumor necrosis factor)
- TRIM17 (tripartite motif containing 17)
- VEGFA (vascular endothelial growth factor A)
